polyamine biosynthetic process
Homo sapiens, Harmonizome dataset GO Biological Process Annotations 2025

The chemical reactions and pathways resulting in the formation of polyamines, any organic compound containing two or more amino groups. (Gene Ontology, GO_0006596)

Link: http://amigo.geneontology.org/amigo/term/GO:0006596
Set type: biological process
Association: gene-biological process associations from curated gene annotations
Measurement: association by literature curation

Genes (7):
- NPR2 (natriuretic peptide receptor 2)
- PAOX (polyamine oxidase)
- RAI1 (retinoic acid induced 1)
- SAT2 (spermidine/spermine N1-acetyltransferase family member 2)
- SLC38A1 (solute carrier family 38 member 1)
- SMOX (spermine oxidase)
- SRMS (src-related kinase lacking C-terminal regulatory tyrosine and N-terminal myristylation sites)
